GO term: axon terminus
Species: Rattus norvegicus
Database: Gene Ontology annotations
Description: Terminal inflated portion of the axon, containing the specialized apparatus necessary to release neurotransmitters. The axon terminus is considered to be the whole region of thickening and the terminal button is a specialized region of it.
Identifier: GO:0043679
Synonyms: axon terminal; nerve ending
Parent terms: is a neuron projection terminus; is a presynapse; part of distal axon
Child terms with annotated genes: terminal bouton (131); calyx of Held (38); cone cell pedicle (5); vestibular calyx terminal (2)
Aspect: cellular component
Evidence codes: IBA biological aspect of ancestor; IDA direct assay; IEA electronic annotation; ISO sequence orthology; ISS sequence or structural similarity

Genes annotated directly (94):
- Gper1 (G protein-coupled estrogen receptor 1): located in, IDA PMID:22919059
- Hcn1 (hyperpolarization-activated cyclic nucleotide-gated potassium channel 1): located in, IDA PMID:17460082
- Prrt2 (proline-rich transmembrane protein 2): located in, ISS; ISO
- Casr (calcium-sensing receptor): located in, IDA PMID:7724534
- Kcnc1 (potassium voltage-gated channel subfamily C member 1): is active in, IBA
- Fkbp1a (FKBP prolyl isomerase 1A): located in, IDA PMID:12494287
- Bloc1s6 (biogenesis of lysosomal organelles complex 1 subunit 6): is active in, IEA
- Kcnk2 (potassium two pore domain channel subfamily K member 2): located in, IDA PMID:18838117
- Grk3 (G protein-coupled receptor kinase 3): located in, IDA PMID:1403099
- Pgr (progesterone receptor): located in, IDA PMID:18720413
- Grk2 (G protein-coupled receptor kinase 2): located in, IDA PMID:1403099
- Sncg (synuclein, gamma): is active in, IBA | located in, IDA PMID:12127102
- Adra2c (adrenoceptor alpha 2C): located in, IDA PMID:12379250; IDA PMID:12591145
- Npff (neuropeptide FF-amide peptide precursor): is active in, IBA | located in, IDA PMID:1924889
- Flrt3 (fibronectin leucine rich transmembrane protein 3): located in, IDA PMID:15485775
- Tacr3 (tachykinin receptor 3): located in, IDA PMID:9295096
- Dixdc1 (DIX domain containing 1): located in, IDA PMID:19339625
- Kcnc2 (potassium voltage-gated channel subfamily C member 2): is active in, IBA
- Glul (glutamate-ammonia ligase): located in, IDA PMID:6105901
- Chrm4 (cholinergic receptor, muscarinic 4): located in, IDA PMID:8182478
- Htr7 (5-hydroxytryptamine receptor 7): located in, IDA PMID:16082681
- Slc6a3 (solute carrier family 6 member 3): located in, IEA; ISO
- Synj2 (synaptojanin 2): located in, IDA PMID:11498538
- Rgs10 (regulator of G-protein signaling 10): located in, IDA PMID:15593368
- Got1 (glutamic-oxaloacetic transaminase 1): located in, IDA PMID:2364283; IDA PMID:7838383
- Slc1a1 (solute carrier family 1 member 1): located in, IDA (part of hippocampal neuron; part of CA1 field of hippocampus; part of presynapse) PMID:10701825; IDA PMID:9409715; ISO
- Hap1 (huntingtin-associated protein 1): located in, IDA PMID:10924259
- Trpv1 (transient receptor potential cation channel, subfamily V, member 1): located in, IDA PMID:15620571
- Slc18a3 (solute carrier family 18 member A3): located in, IDA PMID:15306235; IEA
- Ucn (urocortin): located in, IDA PMID:12379245
- Kcnc4 (potassium voltage-gated channel subfamily C member 4): is active in, IBA | located in, IEA; ISO
- Srsf10 (serine and arginine rich splicing factor 10): located in, IDA PMID:17921860
- Arpc2 (actin related protein 2/3 complex, subunit 2): located in, IDA PMID:18509026
- Chrm2 (cholinergic receptor, muscarinic 2): located in, IDA PMID:8182478
- Aqp1 (aquaporin 1): located in, IDA PMID:17553469
- Hnrnpk (heterogeneous nuclear ribonucleoprotein K): located in, IDA PMID:22102872
- Bin1 (bridging integrator 1): located in, IDA PMID:9348539
- Pacsin1 (protein kinase C and casein kinase substrate in neurons 1): located in, IDA PMID:22355135
- Ccl2 (C-C motif chemokine ligand 2): located in, IDA PMID:19059387
- Drd2 (dopamine receptor D2): located in, IDA PMID:7623147
- Scn9a (sodium voltage-gated channel alpha subunit 9): located in, ISS; ISO
- Hnrnpr (heterogeneous nuclear ribonucleoprotein R): located in, IDA PMID:19015982
- Atp6v0d1 (ATPase H+ transporting V0 subunit D1): located in, IDA PMID:9753184
- Sncb (synuclein, beta): is active in, IBA | located in, IDA PMID:12127102
- Amph (amphiphysin): located in, IDA PMID:9348539
- Pcsk1 (proprotein convertase subtilisin/kexin type 1): located in, IDA PMID:10906712
- Marcks (myristoylated alanine rich protein kinase C substrate): located in, IDA PMID:2332803
- Ptprn (protein tyrosine phosphatase, receptor type, N): located in, IDA PMID:8641276
- Cyp19a1 (cytochrome P450, family 19, subfamily a, polypeptide 1): located in, IDA PMID:14694190
- Penk (proenkephalin): located in, IDA PMID:20686827
- Oprd1 (opioid receptor, delta 1): located in, IDA PMID:9183814
- Snap91 (synaptosome associated protein 91): located in, IDA PMID:15558718
- Drd4 (dopamine receptor D4): located in, IDA PMID:14519509
- Rab5a (RAB5A, member RAS oncogene family): located in, IDA (part of hippocampal neuron) PMID:8043272
- Rapgef3 (Rap guanine nucleotide exchange factor 3): located in, IDA PMID:21653844
- Fmr1 (fragile X messenger ribonucleoprotein 1): located in, IDA PMID:9030614
- Itga2 (integrin subunit alpha 2): located in, IDA PMID:15501602
- Ntsr1 (neurotensin receptor 1): located in, IDA PMID:8876464
- Slc4a8 (solute carrier family 4 member 8): located in, IDA (part of brain) PMID:22102085
- Grm7 (glutamate metabotropic receptor 7): located in, IDA PMID:11825890
- Nsf (N-ethylmaleimide sensitive factor, vesicle fusing ATPase): located in, IDA PMID:9697855
- Gnrh1 (gonadotropin releasing hormone 1): located in, IDA PMID:3044520
- Ntrk2 (neurotrophic receptor tyrosine kinase 2): is active in, IBA | located in, IDA PMID:18582438; IEA
- Kcna2 (potassium voltage-gated channel subfamily A member 2): is active in, IBA | located in, ISS; IEA; ISO
- Pdyn (prodynorphin): located in, IDA PMID:16966485
- Ucn3 (urocortin 3): located in, IDA PMID:21452217
- Septin6 (septin 6): located in, IEA; ISO
- Slc18a2 (solute carrier family 18 member A2): located in, IDA PMID:18973576
- Crhr2 (corticotropin releasing hormone receptor 2): is active in, IBA | located in, IDA PMID:21481539
- Anxa5 (annexin A5): located in, IDA PMID:8931014
- Snca (synuclein alpha): is active in, IBA | located in, IDA PMID:12127102; ISO
- Slc4a10 (solute carrier family 4 member 10): located in, ISS; IEA; ISO
- Kcna1 (potassium voltage-gated channel subfamily A member 1): located in, ISS; ISO
- Slc17a8 (solute carrier family 17 member 8): located in, IDA PMID:12388773
- Adra2a (adrenoceptor alpha 2A): located in, IDA PMID:12379250
- Epha4 (Eph receptor A4): located in, IDA PMID:19086003
- Kcnip3 (potassium voltage-gated channel interacting protein 3): located in, IDA PMID:12654510
- Nts (neurotensin): is active in, IBA | located in, IDA PMID:8052410
- Sri (sorcin): located in, IDA PMID:10188938
- Crhbp (corticotropin releasing hormone binding protein): located in, IDA PMID:10524337
- Slc8a3 (solute carrier family 8 member A3): located in, IEA; ISO
- Chrm1 (cholinergic receptor, muscarinic 1): located in, IDA PMID:8182478
- Rab5al1 (Rab5a, member RAS oncogene family-like 1): located in, IDA (part of hippocampal neuron) PMID:8043272
- Kcnc3 (potassium voltage-gated channel subfamily C member 3): is active in, IBA | located in, ISO
- Dgki (diacylglycerol kinase, iota): located in, IDA PMID:21119615
- Pebp1 (phosphatidylethanolamine binding protein 1): located in, IDA PMID:11428049
- Drd1 (dopamine receptor D1): located in, IDA PMID:17576511
- Elk1 (ETS transcription factor ELK1): located in, IDA PMID:9412502
- Chrm3 (cholinergic receptor, muscarinic 3): located in, IDA PMID:8182478
- Cacna1b (calcium voltage-gated channel subunit alpha1 B): located in, IDA PMID:16736476
- Oprk1 (opioid receptor, kappa 1): located in, IDA PMID:17120286
- Elfn1 (extracellular leucine-rich repeat and fibronectin type III domain containing 1): is active in, ISO
- Ghrh (growth hormone releasing hormone): located in, IDA PMID:6423368
- Cdh8 (cadherin 8): is active in, IBA | located in, ISO

Genes annotated directly: located in, ISO (17):
- Cdh1 (cadherin 1)
- Clcn3 (Cl-/H+ antiporter 3)
- Gad1 (glutamate decarboxylase 1)
- Kcna6 (potassium voltage-gated channel subfamily A member 6)
- Kcnab2 (potassium voltage-gated channel subfamily A regulatory beta subunit 2)
- Ror1 (receptor tyrosine kinase-like orphan receptor 1)
- Septin4 (septin 4)
- Septin5 (septin 5)
- Septin7 (septin 7)
- Slc1a7 (solute carrier family 1 member 7)
- Slc8a1 (solute carrier family 8 member A1)
- Slc8a2 (solute carrier family 8 member A2)
- Slc9a6 (solute carrier family 9 member A6)
- Syt7 (synaptotagmin 7)
- Tanc1 (tetratricopeptide repeat, ankyrin repeat and coiled-coil containing 1)
- Tpbg (trophoblast glycoprotein)
- Tulp1 (TUB like protein 1)

Shown not to apply (1):
- Glul : located in, IDA PMID:31966

Further genes annotated to more specific terms (135):
- Napb (NSF attachment protein beta)
- Hcn3 (hyperpolarization-activated cyclic nucleotide-gated potassium channel 3)
- Epn1 (Epsin 1)
- Opn1sw (opsin 1, short wave sensitive)
- Ptprn2 (protein tyrosine phosphatase, receptor type N2)
- Ppp2ca (protein phosphatase 2 catalytic subunit alpha)
- Rab7a (RAB7A, member RAS oncogene family)
- Adcyap1 (adenylate cyclase activating polypeptide 1)
- Grip1 (glutamate receptor interacting protein 1)
- Blvrb (biliverdin reductase B)
- Scamp1 (secretory carrier membrane protein 1)
- Kcna3 (potassium voltage-gated channel subfamily A member 3)
- Cplx1 (complexin 1)
- Git2 (GIT ArfGAP 2)
- Tnn (tenascin N)
- Calm3 (calmodulin 3)
- Snap29 (synaptosome associated protein 29)
- Htr1b (5-hydroxytryptamine receptor 1B)
- Prkca (protein kinase C, alpha)
- Oxt (oxytocin/neurophysin I prepropeptide)
- Pfn2 (profilin 2)
- Prph (peripherin)
- Vamp2 (vesicle-associated membrane protein 2)
- Calm1 (calmodulin 1)
- Rab3a (RAB3A, member RAS oncogene family)
- Gria4 (glutamate ionotropic receptor AMPA type subunit 4)
- Ophn1 (oligophrenin 1)
- Unc13c (unc-13 homolog C)
- Cplx4 (complexin 4)
- Syp (synaptophysin)
- Sv2a (synaptic vesicle glycoprotein 2a)
- Rpl26 (ribosomal protein L26)
- Mical1 (microtubule associated monooxygenase, calponin and LIM domain containing 1)
- Ap3d1 (adaptor related protein complex 3 subunit delta 1)
- Pnmt (phenylethanolamine-N-methyltransferase)
- Atp1a3 (ATPase Na+/K+ transporting subunit alpha 3)
- Npy (neuropeptide Y)
- Cck (cholecystokinin)
- Aak1 (AP2 associated kinase 1)
- Polg (DNA polymerase gamma, catalytic subunit)
- Grin2b (glutamate ionotropic receptor NMDA type subunit 2B)
- Mylk2 (myosin light chain kinase 2)
- Cplx2 (complexin 2)
- Dnajc5 (DnaJ heat shock protein family (Hsp40) member C5)
- Ncs1 (neuronal calcium sensor 1)
- Gabrb3 (gamma-aminobutyric acid type A receptor subunit beta 3)
- Nos1 (nitric oxide synthase 1)
- Calca (calcitonin-related polypeptide alpha)
- L1cam (L1 cell adhesion molecule)
- Cplx3 (complexin 3)
- P2rx2 (purinergic receptor P2X 2)
- Itsn1 (intersectin 1)
- Unc13a (unc-13 homolog A)
- Ap1s1 (adaptor related protein complex 1 subunit sigma 1)
- Cngb1 (cyclic nucleotide gated channel subunit beta 1)
- Sgip1 (SH3GL interacting endocytic adaptor 1)
- Cnga1 (cyclic nucleotide gated channel subunit alpha 1)
- P2rx3 (purinergic receptor P2X 3)
- Prkn (parkin RBR E3 ubiquitin protein ligase)
- Grin2a (glutamate ionotropic receptor NMDA type subunit 2A)
- Lrrk2 (leucine-rich repeat kinase 2)
- Grin1 (glutamate ionotropic receptor NMDA type subunit 1)
- Grik2 (glutamate ionotropic receptor kainate type subunit 2)
- Git1 (GIT ArfGAP 1)
- Pvalb (parvalbumin)
- Grik5 (glutamate ionotropic receptor kainate type subunit 5)
- Dbh (dopamine beta-hydroxylase)
- Actg1l1 (actin, gamma 1 like 1)
- Adora1 (adenosine A1 receptor)
- Ush2a (usherin)
- Grik4 (glutamate ionotropic receptor kainate type subunit 4)
- Erc2 (ELKS/RAB6-interacting/CAST family member 2)
- Scgn (secretagogin, EF-hand calcium binding protein)
- Sv2b (synaptic vesicle glycoprotein 2b)
- Nmu (neuromedin U)
- Bdnf (brain-derived neurotrophic factor)
- Ache (acetylcholinesterase)
- Esr1 (estrogen receptor 1)
- Gria3 (glutamate ionotropic receptor AMPA type subunit 3)
- App (amyloid beta precursor protein)
- Tprg1l (tumor protein p63 regulated 1-like)
- Vti1a (vesicle transport through interaction with t-SNAREs 1A)
- Slc18a1 (solute carrier family 18 member A1)
- Kcnma1 (potassium calcium-activated channel subfamily M alpha 1)
- Hcn4 (hyperpolarization activated cyclic nucleotide-gated potassium channel 4)
- Prkcb (protein kinase C, beta)
- Snap25 (synaptosome associated protein 25)
- P2rx4 (purinergic receptor P2X 4)
- Gria2 (glutamate ionotropic receptor AMPA type subunit 2)
- Actg1 (actin, gamma 1)
- Atp6v0a1 (ATPase H+ transporting V0 subunit a1)
- Synj1 (synaptojanin 1)
- Stx6 (syntaxin 6)
- Stx7 (syntaxin 7)
- Stxbp1 (syntaxin binding protein 1)
- Syt11 (synaptotagmin 11)
- Cad (carbamoyl-phosphate synthetase 2, aspartate transcarbamylase, and dihydroorotase)
- Dpysl2 (dihydropyrimidinase-like 2)
- Calm2 (calmodulin 2)
- Prkcg (protein kinase C, gamma)
- Cltc (clathrin heavy chain)
- Actb (actin, beta)
- Grm4 (glutamate metabotropic receptor 4)
- Syngr1 (synaptogyrin 1)
- Ilk (integrin-linked kinase)
- Tspoap1 (TSPO associated protein 1)
- Rimbp2 (RIMS binding protein 2)
- Calb2 (calbindin 2)
- Prnp (prion protein)
- Syn2 (synapsin II)
- Syt1 (synaptotagmin 1)
- Rapgef4 (Rap guanine nucleotide exchange factor 4)
- Grik3 (glutamate ionotropic receptor kainate type subunit 3)
- Stx3 (syntaxin 3)
- Vamp1 (vesicle-associated membrane protein 1)
- Th (tyrosine hydroxylase)
- Hspa8 (heat shock protein family A (Hsp70) member 8)
- Snap23 (synaptosome associated protein 23)
- Napa (NSF attachment protein alpha)
- Mpp4 (MAGUK p55 scaffold protein 4)
- Grik1 (glutamate ionotropic receptor kainate type subunit 1)
- Kcnq5 (potassium voltage-gated channel subfamily Q member 5)
- Unc13b (unc-13 homolog B)
- Cyfip1 (cytoplasmic FMR1 interacting protein 1)
- Prss12 (serine protease 12)
- Glra1 (glycine receptor, alpha 1)
- P2rx7 (purinergic receptor P2X 7)
- Cacna1a (calcium voltage-gated channel subunit alpha1 A)
- Syt2 (synaptotagmin 2)
- Pclo (piccolo (presynaptic cytomatrix protein))
- Slc32a1 (solute carrier family 32 member 1)
- Cckar (cholecystokinin A receptor)
- Ap2m1 (adaptor related protein complex 2 subunit mu 1)
- Syn1 (synapsin I)
- Calb1 (calbindin 1)
